Duane-radial ray syndrome
Rattus norvegicus, Rat Genome Database disease ontology annotations

A syndrome characterized by upper limb anomalies, ocular anomalies, and, in some cases, renal anomalies and that has material basis in heterozygous mutation in the SALL4 gene on chromosome 20q13.

Identifier: DOID:0060747
Synonyms: acro-renal-ocular syndrome; acrorenocular syndrome; DRRS; DR syndrome; Duane anomaly with radial abnormalities and deafness; Duane anomaly with radial ray abnormalities and deafness
Parent terms: is a autosomal dominant disease; is a syndrome; is a Eye Abnormalities
Evidence codes: ISO sequence orthology; ISS sequence or structural similarity

Genes annotated directly (1):
- Sall4 (spalt-like transcription factor 4): ISO from OMIM; ISO from ClinVar PMID:12395297; ISO PMID:16790473; 1 more
